glycerol catabolic process
Rattus norvegicus, Gene Ontology annotations

The chemical reactions and pathways resulting in the breakdown of glycerol, 1,2,3-propanetriol, a sweet, hygroscopic, viscous liquid, widely distributed in nature as a constituent of many lipids.

Identifier: GO:0019563
Synonyms: glycerol breakdown; glycerol catabolism; glycerol degradation
Parent terms: is a glycerol metabolic process; is a alditol catabolic process
Aspect: biological process
Evidence codes: IBA biological aspect of ancestor; IEA electronic annotation

Genes annotated directly (1):
- Tkfc (triokinase and FMN cyclase): involved in, IBA

Genes annotated directly: involved in, IEA (4):
Gk, Gk2, Gpd2, Gykl1
